BL4782 (AKT1S1)
Homo sapiens, Harmonizome dataset NURSA Protein Complexes

Set type: protein complex
Association: protein-protein complex associations by identification of protein in complex recovered using IP-MS
Measurement: protein complex by immuno-precipitation followed by mass spectrometry

Genes (290):
ACLY, ACTA1, ACTB, ACTC1, ACTN4, AHNAK, AKAP10, AKAP13, AKT1S1, ALDOA, ALYREF, ANP32A, ANXA5, AP2A1, AP2B1, AP3S1, ARB2A, ARFGEF2, ARHGEF2, ARL1, ATP6AP2, AZGP1, B3GLCT, BAG6, C4B,
CAPNS1, CASP14, CCAR2, CCT2, CCT3, CCT4, CCT5, CCT6A, CCT6B, CCT7, CCT8, CDC42EP4, CDC5L, CELSR1, CLASP1, CLASP2, CLTC, CNOT1, CNOT9, COLGALT1, COPZ1, CPSF6, CRBN, CSE1L, CSTA,
CTNNA2, CUL5, DCD, DDB1, DDX17, DDX5, DDX50, DHX9, DKC1, DNAJC17, DOCK3, DSG1, DUSP9, EEF1A1, EEF1A2, EEF2, EIF3A, EIF3B, EIF3CL, EIF3K, EIF4A1, EIF4A2, ELOB, ELOC, ENO1,
ENO3, EPRS1, EXOSC10, FASN, FHL2, FHL3, FLNA, G6PD, GAPDH, GPI, GSDME, GTF2I, H2AC8, H2BC10, HMGCS2, HNRNPA2B1, HNRNPK, HNRNPM, HNRNPU, HRNR, HSD17B10, HSP90AA1, HSP90AB1, HSP90B1, HSPA1A,
HSPA1B, HSPA1L, HSPA4, HSPA5, HSPA6, HSPA8, HSPA9, HSPB1, HSPD1, HSPH1, IARS1, IFI35, ILKAP, INTS4, IPO4, IPO5, IQGAP1, KARS1, KIAA1328, KIF11, KIF15, KPNA2, KPNB1, LARS1, LCN1,
LDHA, LDHB, LGALS3, LMNA, LOC100130283, LRRC40, LRRFIP1, LYZ, MAD1L1, MAGED2, MARS1, MATR3, MCM7, MRPS31, MTHFD1, MTOR, MTREX, MYH9, MYL12A, MYL6, NAT10, NHP2, NME1, NMI, NONO,
NOP10, NOP56, NOP58, NPM1, NR3C1, NUCLEOLIN, NUMA1, NUP93, PAICS, PATL1, PCBP1, PCBP2, PCMT1, PCMTD1, PCMTD2, PCNA, PDCD6IP, PDE3A, PDXDC1, PFKP, PGK1, PHGDH, PIP, PKM, PLIN3,
PLOD1, PLOD3, PNO1, PPIA, PPP2R3B, PRDX1, PRDX2, PRDX4, PSMA1, PSMA2, PSMA5, PSMA6, PSMA7, PSMA8, PSMB1, PSMB3, PSMC2, PSMC5, PSMC6, PSME3, PUM1, PWP2, PYCR3, RAB1A, RAB1B,
RAB5C, RBBP4, RFC4, RPL10A, RPL11, RPL14, RPL18, RPL22, RPL23, RPL23A, RPL24, RPL27, RPL27A, RPL3, RPL35, RPL4, RPL7, RPL7A, RPL9, RPLP0, RPLP1, RPLP2, RPS14, RPS16, RPS17,
RPS20, RPS27A, RPS3, RPS8, RPSA, RPTOR, RRM2, RRN3, RUVBL1, RUVBL2, S100A9, SERBP1, SF3B1, SF3B3, SFPQ, SHROOM3, SIPA1L1, SLTM, SMARCE1, SNRPD3, SPAG5, SQSTM1, SRP14, STAT3, STIP1,
TARDBP, TARS1, TBL3, TCP1, TK1, TKT, TMEM200B, TNPO2, TOP1, TOP2A, TOP2B, TPI1, TPM2, TPM3, TPR, TRIM21, TRIM27, TRIM28, TRIP13, TUBA1B, TUBA1C, TUBA3E, TUBA4A, TUBAL3, TUBB,
TUBB3, TUBB4B, TUBB6, TXN, UBA1, UBR5, USO1, VIM, WASL, XPO1, YWHAB, YWHAE, YWHAG, YWHAZ, ZKSCAN4
